Disease: Scott syndrome
Species: Danio rerio
Database: Alliance of Genome Resources disease annotations
Description: A blood coagulation disease characterized by autosomal recessive inheritance of hemorrhagic episodes due to impaired platelet coagulant activity that has material basis in homozygous mutation in the TMEM16F gene on chromosome 12q12.
Identifier: DOID:0111052
Synonyms: ANO6-RELATED CONDITION; BDPLT7; bleeding abnormality due to deficiency of platelet biding of factor X; familial prothrombin consumption inhibitor; familial prothrombin conversion defect; platelet-type bleeding disorder 7
Parent terms: is a syndrome; is a Inherited Blood Coagulation Disease
Evidence codes: IEA electronic annotation

Associated genes (1):
- ano6 (anoctamin 6): implicated via orthology, IEA based on ANO6 (Hsa)
